# N-acetyl-beta-glucosaminyl-derivative 4-beta-N-acetylgalactosaminyltransferase activity

Organism: Xenopus laevis
Source: Gene Ontology annotations
Aspect: molecular function
Evidence codes: IEA electronic annotation

Catalysis of the reaction: an N-acetyl-beta-D-glucosaminyl derivative + UDP-N-acetyl-alpha-D-galactosamine = an N-acetyl-beta-D-galactosaminyl-(1->4)-N-acetyl-beta-D-glucosaminyl derivative + UDP + H+.

Genes annotated directly: enables, IEA (4):
- b4galnt4.L (beta-1,4-N-acetyl-galactosaminyl transferase 4 L homeolog)
- b4galnt4.S (beta-1,4-N-acetyl-galactosaminyl transferase 4 S homeolog)
- b4galnt3.L (beta-1,4-N-acetyl-galactosaminyl transferase 3 L homeolog)
- b4galnt3.S (beta-1,4-N-acetyl-galactosaminyl transferase 3 S homeolog)

Identifier: GO:0033842
Synonyms: N-acetyl-beta-glucosaminyl-glycoprotein 4-beta-N-acetylgalactosaminyltransferase activity
Parent terms: is a acetylgalactosaminyltransferase activity
